Organism: Gallus gallus
Source: Gene Ontology annotations
Aspect: molecular function
Evidence codes: IBA biological aspect of ancestor; IEA electronic annotation; ISS sequence or structural similarity

Genes annotated directly (5):
- ITGAV (integrin subunit alpha V): contributes to, IEA
- RACK1: enables, IBA; IEA
- SQSTM1 (sequestosome 1): enables, IBA; IEA
- YWHAG (tyrosine 3-monooxygenase/tryptophan 5-monooxygenase activation protein gamma): enables, IBA; IEA
- HSPB1 (heat shock protein family B (small) member 1): enables, IEA; ISS PMID:15135047

Genes annotated directly: enables, IEA (15):
ABL1, ADCY6, CCDC88A, DACT1, DACT2, DSP, HDAC7, HDAC9, ITGB3, LDB3, PKN3, PKP2, PRKCB, TIRAP, TWF2

Genes annotated directly: enables, IBA (4):
PRKCDBP, NELL1, PICK1, NELL2

GO term: protein kinase C binding
Binding to protein kinase C.
Identifier: GO:0005080
Synonyms: PKC alpha binding; PKC binding; PKC delta binding; PKC eta binding
Parent terms: is a protein kinase binding
